Organism: Drosophila melanogaster
Source: Alliance of Genome Resources disease annotations
Evidence codes: IEA electronic annotation

Associated genes (5):
- Act88F (Actin 88F): implicated, CEA (Act88F<6>) PMID:25583313 | implicated via orthology, IEA based on actc1b (Dre)
- Tm2 (Tropomyosin 2): implicated via orthology, IEA based on TPM2 (Hsa)
- up (upheld): implicated, CEA (up<1>) PMID:25583313
- Act87E (Actin 87E): implicated via orthology, IEA based on actc1b (Dre)
- Tm1 (Tropomyosin 1): implicated via orthology, IEA based on TPM2 (Hsa)

Further genes annotated to more specific terms (5):
- CG6873 (uncharacterized protein)
- Mhcl (Myosin heavy chain-like)
- Ctns (Cystinosin)
- tsr (twinstar)
- Arp53D (Actin-related protein 53D)

Disease: nemaline myopathy
A congenital myopathy characterized by generally non-progressive muscle weakness of varying severity and problems with the tone and contraction of skeletal muscles. The muscle cells contain abnormal clumps of threadlike material called nemaline bodies.
Identifier: DOID:3191
Synonyms: nemaline body disease; nemaline myopathies; nemaline rod disease; nemaline rod myopathy; Rod Body Disease; Rod-Body Myopathies
Parent terms: is a congenital myopathy
Child terms with annotated genes: Klippel-Feil syndrome 4 (1); congenital myopathy 4B (1); nemaline myopathy 3 (3); nemaline myopathy 7 (3); nemaline myopathy 5 (1)
